# ER to Golgi ceramide transport

Organism: Rattus norvegicus
Source: Gene Ontology annotations
Aspect: biological process
Evidence codes: IBA biological aspect of ancestor; IEA electronic annotation; ISO sequence orthology; ISS sequence or structural similarity

The directed movement of a ceramide from the endoplasmic reticulum (ER) to the Golgi. Ceramides are a class of lipid composed of sphingosine linked to a fatty acid.

Genes annotated directly (4):
- Cert1 (ceramide transporter 1): involved in, IBA; IEA; ISO
- Plekha8 (pleckstrin homology domain containing A8): involved in, ISS; IBA; IEA; ISO
- Sgpp1 (sphingosine-1-phosphate phosphatase 1): involved in, ISS; ISO
- Vapa (VAMP associated protein A): involved in, ISO

Identifier: GO:0035621
Synonyms: endoplasmic reticulum to Golgi ceramide transport; ER to Golgi ceramide translocation; non-vesicular ceramide trafficking
Parent terms: is a intracellular lipid transport; is a ceramide transport
